Organism: Homo sapiens
Source: miEAA, miRTarBase mature

microRNAs (3):
- hsa-miR-99a-5p
- hsa-let-7b-5p
- hsa-miR-100-5p

microRNA set: MRPS33
